Organism: Arabidopsis thaliana
Source: Gene Ontology annotations
Aspect: biological process
Evidence codes: IEA electronic annotation

Genes annotated directly (3):
- UPS1 (ureide permease 1): involved in, IEA
- UPS2 (ureide permease 2): involved in, IEA
- UPS5 (ureide permease 5): involved in, IEA

Further genes annotated to more specific terms (2):
PDE135, NAT12

GO term: uracil transmembrane transport
The process in which uracil is transported across a membrane.
Identifier: GO:1903791
Parent terms: is a uracil transport; is a pyrimidine nucleobase transmembrane transport
Child terms with annotated genes: uracil import across plasma membrane (2)
